GO term: regulation of atrial cardiac muscle cell action potential
Species: Bos taurus
Database: Gene Ontology annotations
Description: Any process that modulates the frequency, rate or extent of action potential creation, propagation or termination in an atrial cardiac muscle cell contributing to the regulation of its contraction. This typically occurs via modulation of the activity or expression of voltage-gated ion channels.
Identifier: GO:0098910
Parent terms: is a regulation of cardiac muscle cell contraction; is a regulation of cardiac muscle cell action potential; is a regulation of cardiac conduction
Regulates: regulates atrial cardiac muscle cell action potential
Aspect: biological process
Evidence codes: IEA electronic annotation

Genes annotated directly (3):
- ANK2 (ankyrin 2): involved in, IEA
- GJA5 (gap junction protein alpha 5): involved in, IEA
- RYR2 (ryanodine receptor 2): involved in, IEA
